Phenotype: abolished protein localization during vegetative growth
Species: Schizosaccharomyces pombe
Database: PomBase single-locus phenotype annotations
Description: A cell phenotype in which a protein does not localize to, and is therefore absent from, a place where it is normally found in the vegetative growth phase of the life cycle.
Identifier: FYPO:0001179
Synonyms: abolished protein localisation during vegetative growth; protein localization abolished during vegetative growth
Parent terms: is a abnormal protein localization during vegetative growth; is a abolished protein localization
Child terms with annotated genes: abolished protein localization to centromere during vegetative growth (19); abolished protein localization to cell cortex during vegetative growth (27); abolished protein localization to microtubule cytoskeleton during vegetative growth (6); abolished protein localization to mitotic spindle pole body (34); abolished protein localization to mitotic spindle (15); abolished protein localization to microtubule during vegetative growth (9); abolished protein localization to actin cable (2); abolished protein localization to mitotic spindle midzone (11); abolished protein localization to lateral cortical node (3); abolished protein localization to mitochondrion (3); abolished protein localization to cytoplasm with increased protein localization to nucleus (3); abolished protein localization to cytoplasm with protein mislocalized to nucleolus during cellular response to latrunculin B (2); abolished protein localization to cell periphery during vegetative growth (1); abolished protein localization to membrane during vegetative growth (1); abolished protein localization to septin ring (7); abolished protein localization to septum (7); abolished protein localization to cleavage furrow during vegetative growth (3); abolished protein localization to Cdr2 medial cortical node complex (1)

Genes whose perturbation gives this phenotype (5):
- cut1 (separase): cut1(N705) (partial_amino_acid_deletion, Not assayed or wild type, microscopy) PMID:9635190
- cdc8 (tropomyosin): cdc8- (unknown, Not assayed or wild type, microscopy) PMID:10087262
- erh1 (protein erh1): erh1-I11R,L13R (amino_acid_mutation, Not assayed or wild type, microscopy) PMID:31974447
- pck2 (protein kinase C Pck2): pck2delta (deletion, microscopy) PMID:10087262
- cdc3 (profilin): cdc3- (unknown, Not assayed or wild type, microscopy) PMID:10087262

Further genes annotated to more specific terms (123):
ago1 alp14 alp16 alp7 apl1 apl3 ase1 ask1 atb2 atg24 bch1 bgs1 bir1 bun107 cam1 cdc11 cdc12 cdc13 cdc14 cdc16 cdc17 cdc25 cdc7 cdr1 cdr2
cfr1 chp1 chr4 clp1 clr4 cmp7 cnp1 cnp20 csc1 csc2 csc3 csi1 csi2 css1 cut7 dad2 dcr1 dhc1 dis1 dlc1 dma1 dsk1 efc25 ers1 fic1
for3 gfh1 gtb1 hhp1 imp1 kin1 klp5 klp6 klp9 lem2 mal3 mcl1 mdb1 meu17 mid2 mis16 mis18 mis19 mis4 mis6 mod5 mto1 mto2 myo51 mzt1
nda3 num1 orb6 par1 pcp1 pds5 peg1 pfh1 plo1 pmo25 ppa3 ppc89 ptc4 rad21 rad24 ras1 rdp1 rga3 rga6 rga7 rho1 rng10 rsp1 sad1 scd1
scd2 scm3 sid1 sid2 sid4 sim4 skb1 sle1 slf1 spg1 spn1 spn2 spn4 spt20 spt7 spt8 ssm4 swi6 tas3 tea1 tea2 tip1 tor1
